Organism: Bradyrhizobium diazoefficiens USDA 110
Source: iModulonDB, dataset modulome
Method: independent component analysis of an RNA expression compendium
Expression variance explained: 0.84%

Member genes:
- bll4882
- bll4820
- bll4879
- bll4878
- bsr4821
- bll4880
- bll4818
- bll0700
- bll4881
- blr5802
- bll4816
- bll4814
- bll4817
- bll4815
- bll2173
- bll2210
- bll4819
- bll2208
- bll2209
- blr4933
- blr4931
- blr4932
- bsl2212
- bll2211

iModulon: Copper iModulon
Regulator: Copper
Function: Metal related response
Category: Element homeostasis
